Organism: Rattus norvegicus
Source: Alliance of Genome Resources disease annotations
Evidence codes: IEA electronic annotation

Associated genes (1):
- Nup107 (nucleoporin 107): implicated via orthology, IEA based on NUP107 (Hsa)

Disease: Galloway-Mowat syndrome 7
A Galloway-Mowat syndrome that has material basis in homozygous or compound heterozygous mutation in the NUP107 gene on chromosome 12q15.
Identifier: DOID:0061290
Synonyms: GAMOS7
Parent terms: is a autosomal recessive disease; is a Galloway-Mowat syndrome
